# meiosis I metaphase/anaphase transition delay

Organism: Schizosaccharomyces pombe
Source: PomBase single-locus phenotype annotations

A cell cycle phenotype in which the onset of anaphase of the first meiotic nuclear division begins later than normal.

Genes whose perturbation gives this phenotype (5):
- atg7 (activating enzyme Atg7p): atg7-m1 (partial_amino_acid_deletion, Not assayed or wild type, microscopy) PMID:26696398
- mes1 (protein Mes1): mes1-K0 (amino_acid_mutation, Not assayed or wild type, microscopy) PMID:21389117
- nup132 (nucleoporin, WD repeat Nup132): nup132delta (deletion, microscopy) PMID:26483559
- rec12 (DNA topoisomerase type II (DSB-forming) Rec12/Spo11): rec12delta (deletion, microscopy) PMID:21920317
- slp1 (ubiquitin ligase Slp1): slp1-NF410 (unknown, Not assayed or wild type, Western blot assay) PMID:21389117

Identifier: FYPO:0005384
Synonyms: delayed cell cycle passage through meiosis I metaphase/anaphase transition; delayed metaphase/anaphase transition of meiosis I; delayed onset of meiotic anaphase I; meiotic cell cycle delay at first metaphase/anaphase transition; metaphase/anaphase transition delay during first meiotic nuclear division; metaphase/anaphase transition delay during meiosis I
Parent terms: is a abnormal meiotic cell cycle phase transition
